Disease: BRACHYDACTYLY, TYPE A2
Species: Homo sapiens
Database: DisGeNET, curated associations
UMLS: C1832702
Class: Congenital Abnormality

Associated genes (4):
- GDF5 (growth differentiation factor 5): score 0.95; CTD, GENOMICS_ENGLAND, ORPHANET, UNIPROT; 5 papers
- BMPR1B (bone morphogenetic protein receptor type 1B): score 0.76; CTD, GENOMICS_ENGLAND, ORPHANET, UNIPROT; 3 papers
- BMP2 (bone morphogenetic protein 2): score 0.75; CTD, GENOMICS_ENGLAND, ORPHANET; 4 papers
- DMP1 (dentin matrix acidic phosphoprotein 1): score 0.30; GENOMICS_ENGLAND; 0 papers
